# Arts syndrome

Organism: Xenopus laevis
Source: Alliance of Genome Resources disease annotations
Evidence codes: IEA electronic annotation

An X-linked disease that is characterized by profound congenital sensorineural hearing impairment, early-onset hypotonia, delayed motor development, mild to moderate intellectual disability, ataxia, and increased risk of infection and has material basis in mutations of the PRPS1 gene.

Associated genes (3):
- pitx2.L (paired like homeodomain 2 L homeolog): implicated via orthology, IEA based on PITX2 (Hsa)
- pitx2.S (paired like homeodomain 2 S homeolog): implicated via orthology, IEA based on PITX2 (Hsa)
- prps1.L (phosphoribosyl pyrophosphate synthetase 1 L homeolog): implicated via orthology, IEA based on PRPS1 (Hsa)

Identifier: DOID:0050647
Synonyms: ARTS; fatal X-linked ataxia with deafness and loss of vision; lethal ataxia-deafness-optic atrophy; lethal ataxia with deafness and optic atrophy; MRXS18; MRXSARTS
Parent terms: is a syndromic X-linked intellectual disability; is a syndrome; is a Ataxia; is a Deaf-Blind Disorders
